Relations of Homo sapiens WDR5 in curated interaction databases, through Pathway Commons (part 2 of 2)

WDR5 interacts with NUP160 (BioGRID) [PMID 37689310]; NUP205 (BioGRID) [PMID 33022573, 37689310]; NUP43 (BioGRID) [PMID 37689310]; NUP62 (BioGRID) [PMID 33022573]; NUP85 (BioGRID) [PMID 37689310]; NUP88 (BioGRID) [PMID 37689310]; NUP98 (BioGRID) [PMID 33022573]; NUPR1 (BioGRID) [PMID 32780723]; NXF1 (BioGRID) [PMID 33022573]; NXN (BioGRID) [PMID 33022573]; OAT (BioGRID) [PMID 33022573]; OCIAD1 (BioGRID) [PMID 33022573]; OGT (IntAct/BioGRID) [PMID 23353889, 27705803, 35831314]; OLA1 (BioGRID) [PMID 33022573]; ORMDL3 (BioGRID) [PMID 33022573]; OTUD4 (BioGRID) [PMID 31138677]; P4HB (BioGRID) [PMID 33022573]; PABPC1 (BioGRID) [PMID 33022573, 35831314]; PABPC4 (BioGRID) [PMID 33022573]; PABPN1 (BioGRID) [PMID 33022573]; PAFAH1B1 (BioGRID) [PMID 17041588]; PAGR1 (IntAct/BioGRID) [PMID 17500065, 19124460, 23508102, 24981860, 27705803]; PARP1 (BioGRID) [PMID 33022573]; PARP14 (BioGRID) [PMID 33022573]; PASK (IntAct/BioGRID) [PMID 17353931].
WDR5 interacts with PAX7 (BioGRID) [PMID 18066051]; PAXIP1 (IntAct/DIP/BioGRID) [PMID 17178841, 17500065, 17925232, 19047629, 19124460, 19433796 and 6 more]; PBK (BioGRID) [PMID 35831314]; PCBP1 (BioGRID) [PMID 33022573]; PCCB (BioGRID) [PMID 37689310]; PCGF3 (DIP) [PMID 25519132]; PCGF5 (DIP) [PMID 25519132]; PCGF6 (IntAct/DIP/BioGRID) [PMID 22325352, 24981860, 25519132, 26186194, 27705803, 28514442 and 1 more]; PCID2 (BioGRID) [PMID 33022573]; PCK2 (BioGRID) [PMID 33022573]; PDCD11 (BioGRID) [PMID 33022573]; PDCD6IP (BioGRID) [PMID 25666610]; PDE12 (BioGRID) [PMID 33022573]; PDE9A (IntAct/BioGRID) [PMID 32296183]; PDHB (BioGRID) [PMID 33022573]; PDIA3 (BioGRID) [PMID 33022573]; PDIA4 (BioGRID) [PMID 33022573]; PDIA5 (BioGRID) [PMID 33022573]; PDIA6 (BioGRID) [PMID 33022573]; PDLIM7 (BioGRID) [PMID 33022573]; PDPK1 (IntAct/BioGRID) [PMID 26186194, 27705803, 28514442, 33472061, 33961781]; PDS5B (BioGRID) [PMID 33022573]; PDXDC1 (BioGRID) [PMID 33022573]; PELP1 (IntAct/BioGRID) [PMID 15960975, 35831314]; PFDN4 (BioGRID) [PMID 37689310].
WDR5 interacts with PFDN5 (BioGRID) [PMID 37689310]; PFDN6 (BioGRID) [PMID 37689310]; PFKL (BioGRID) [PMID 33022573]; PGRMC1 (BioGRID) [PMID 33022573]; PHAX (BioGRID) [PMID 35831314]; PHB1 (BioGRID) [PMID 33022573]; PHB2 (BioGRID) [PMID 33022573, 37689310]; PHF20 (IntAct/BioGRID) [PMID 15960975, 24981860, 27705803]; PHF20L1 (IntAct/BioGRID) [PMID 24981860]; PHF8 (BioGRID) [PMID 20208542]; PHGDH (IntAct/BioGRID) [PMID 28877994, 33022573]; PIK3CA (BioGRID) [PMID 21531708]; PIN4 (BioGRID) [PMID 33022573]; PIP4K2A (BioGRID) [PMID 33022573]; PITX2 (BioGRID) [PMID 21531708]; PKM (BioGRID) [PMID 33022573]; PKN1 (BioGRID) [PMID 24793694]; PKP3 (BioGRID) [PMID 33022573]; PLEC (BioGRID) [PMID 33022573]; PLEKHA4 (BioGRID) [PMID 31091453]; PLEKHA7 (IntAct) [PMID 28877994]; PLIN2 (BioGRID) [PMID 33022573]; PLIN3 (BioGRID) [PMID 33022573]; PLRG1 (BioGRID) [PMID 33022573]; PLS3 (BioGRID) [PMID 35831314].
WDR5 interacts with PML (IntAct/BioGRID) [PMID 26496610]; POLE3 (BioGRID) [PMID 35831314]; POLR1E (BioGRID) [PMID 34079125]; POLR2B (BioGRID) [PMID 35831314]; POLR2H (BioGRID) [PMID 33022573]; POTEE (BioGRID) [PMID 33022573]; POU5F1 (BioGRID) [PMID 21477851]; PPARG (IntAct/DIP) [PMID 19047629]; PPIB (BioGRID) [PMID 33022573]; PPP1CB (BioGRID) [PMID 22939629, 33022573]; PPP1R15A (IntAct) [PMID 29109149]; PPP1R3F (IntAct/BioGRID) [PMID 26186194, 27705803, 28514442, 33961781]; PPP6R3 (BioGRID) [PMID 35831314]; PRAMEF2 (BioGRID) [PMID 34593639]; PRC1 (BioGRID) [PMID 25666610]; PRDX1 (BioGRID) [PMID 33022573]; PRDX6 (BioGRID) [PMID 33022573]; PRKDC (BioGRID) [PMID 33022573]; PRKN (BioGRID) [PMID 35256949]; PRKRA (IntAct/BioGRID) [PMID 26496610, 33022573]; PRMT5 (BioGRID) [PMID 22689669, 35831314]; PRNP (IntAct/BioGRID) [PMID 18482256]; PRPF19 (BioGRID) [PMID 33022573]; PRPF31 (IntAct/BioGRID) [PMID 15960975, 35831314]; PRPF4 (BioGRID) [PMID 33022573].
WDR5 interacts with PRPF6 (BioGRID) [PMID 33022573]; PRPF8 (BioGRID) [PMID 33022573]; PRPSAP1 (BioGRID) [PMID 33022573]; PRR5 (IntAct/BioGRID) [PMID 27705803]; PRRC2A (BioGRID) [PMID 33022573]; PRRC2C (BioGRID) [PMID 35831314]; PRXL2A (BioGRID) [PMID 33022573]; PSIP1 (DIP/BioGRID) [PMID 23508102, 23995757, 35831314]; PSMA1 (BioGRID) [PMID 33022573]; PSMA3 (BioGRID) [PMID 22079093]; PSMA4 (BioGRID) [PMID 35831314]; PSMA7 (BioGRID) [PMID 35831314]; PSMC2 (BioGRID) [PMID 33022573]; PSMC3 (BioGRID) [PMID 33022573]; PSMC4 (BioGRID) [PMID 33022573]; PSMC5 (BioGRID) [PMID 19660582, 33022573]; PSMC6 (BioGRID) [PMID 33022573]; PSMD1 (BioGRID) [PMID 35831314]; PSMD11 (BioGRID) [PMID 33022573]; PSMD12 (BioGRID) [PMID 33022573]; PSMD14 (BioGRID) [PMID 33022573]; PSMD2 (BioGRID) [PMID 33022573]; PSMD3 (BioGRID) [PMID 35831314]; PSMD6 (BioGRID) [PMID 35831314]; PSME1 (BioGRID) [PMID 33022573, 35831314].
WDR5 interacts with PSME2 (BioGRID) [PMID 33022573]; PSME4 (IntAct/BioGRID) [PMID 26496610]; PSPC1 (BioGRID) [PMID 33022573]; PTBP1 (BioGRID) [PMID 33022573]; PTEN (BioGRID) [PMID 31685992]; PTPN1 (BioGRID) [PMID 33022573]; PTPN21 (BioGRID) [PMID 27432908]; PTRH2 (BioGRID) [PMID 33022573]; PUF60 (BioGRID) [PMID 33022573]; PWP1 (BioGRID) [PMID 33472061]; PYCR3 (BioGRID) [PMID 33022573]; PYGO2 (BioGRID) [PMID 20937768]; QRICH2 (DIP) [PMID 23995757]; QSOX1 (BioGRID) [PMID 33022573]; RAB14 (BioGRID) [PMID 33022573]; RAB1A (BioGRID) [PMID 33022573, 35831314]; RAB1B (BioGRID) [PMID 33022573]; RAB21 (BioGRID) [PMID 33022573]; RAB5C (BioGRID) [PMID 33022573]; RAB8A (BioGRID) [PMID 33022573]; RACGAP1 (BioGRID) [PMID 25666610]; RACK1 (BioGRID) [PMID 33022573, 37689310]; RAF1 (IntAct/BioGRID) [PMID 36244648, 37045861]; RALY (BioGRID) [PMID 33022573]; RAN (IntAct/BioGRID) [PMID 29748336, 33022573, 35831314].
WDR5 interacts with RANBP2 (BioGRID) [PMID 33022573]; RARA (BioGRID) [PMID 33022573]; RARS1 (BioGRID) [PMID 33022573, 33472061]; RBBP4 (DIP/BioGRID) [PMID 22231400, 23995757, 33022573, 35831314]; RBBP5 (IntAct/DIP/BioGRID) [PMID 15199122, 15960974, 15960975, 16253997, 16603732, 16878130 and 37 more]; RBBP7 (DIP/BioGRID) [PMID 22231400, 35831314]; RBM14 (DIP/BioGRID) [PMID 25519132, 33022573]; RBM15 (BioGRID) [PMID 33022573]; RBM34 (BioGRID) [PMID 33022573]; RBMX (BioGRID) [PMID 33022573]; RBMXL1 (BioGRID) [PMID 33022573]; RCC1 (BioGRID) [PMID 33022573]; RCC2 (BioGRID) [PMID 33022573]; RDX (BioGRID) [PMID 33022573]; RECQL4 (BioGRID) [PMID 29229926]; RER1 (BioGRID) [PMID 33022573]; RERE (IntAct/DIP/BioGRID) [PMID 24981860, 25519132, 26186194, 26496610, 27705803, 28514442 and 2 more]; RETSAT (BioGRID) [PMID 33022573]; RFC3 (BioGRID) [PMID 33022573]; RHOA (BioGRID) [PMID 33022573]; RHOC (BioGRID) [PMID 36469134]; RICTOR (IntAct/BioGRID) [PMID 27705803, 33472061]; RING1 (IntAct/DIP/BioGRID) [PMID 22325352, 24981860, 25519132, 27705803, 33022573]; RNF113A (BioGRID) [PMID 35819319]; RNF2 (IntAct/DIP/BioGRID) [PMID 15960975, 22325352, 24981860, 25519132, 26186194, 27705803 and 2 more].
WDR5 interacts with RNF8 (BioGRID) [PMID 35831895]; RO60 (BioGRID) [PMID 35831314]; RPL10 (BioGRID) [PMID 33022573]; RPL10A (BioGRID) [PMID 33022573]; RPL12 (BioGRID) [PMID 33022573]; RPL13 (BioGRID) [PMID 33022573]; RPL13A (BioGRID) [PMID 33022573]; RPL14 (BioGRID) [PMID 33022573]; RPL15 (BioGRID) [PMID 33022573]; RPL17 (BioGRID) [PMID 33022573]; RPL18 (BioGRID) [PMID 33022573]; RPL18A (BioGRID) [PMID 33022573]; RPL19 (BioGRID) [PMID 33022573]; RPL22 (BioGRID) [PMID 33022573]; RPL23A (BioGRID) [PMID 33022573]; RPL24 (BioGRID) [PMID 33022573]; RPL27A (BioGRID) [PMID 33022573]; RPL3 (BioGRID) [PMID 33022573]; RPL30 (BioGRID) [PMID 33022573]; RPL34 (BioGRID) [PMID 33022573]; RPL35A (IntAct/BioGRID) [PMID 27705803]; RPL37A (IntAct/BioGRID) [PMID 24981860, 27705803]; RPL38 (BioGRID) [PMID 33022573]; RPL4 (BioGRID) [PMID 33022573]; RPL5 (BioGRID) [PMID 33022573].
WDR5 interacts with RPL6 (BioGRID) [PMID 33022573]; RPL7 (BioGRID) [PMID 33022573]; RPL7A (BioGRID) [PMID 33022573]; RPL7L1 (BioGRID) [PMID 33022573]; RPL8 (BioGRID) [PMID 33022573]; RPL9 (BioGRID) [PMID 33022573, 37689310]; RPL9P7 (BioGRID) [PMID 33022573, 37689310]; RPL9P8 (BioGRID) [PMID 33022573, 37689310]; RPLP0 (BioGRID) [PMID 33022573]; RPLP2 (BioGRID) [PMID 33022573]; RPN1 (IntAct/BioGRID) [PMID 28877994, 33022573]; RPN2 (BioGRID) [PMID 37689310]; RPRD1B (IntAct) [PMID 28877994]; RPS10 (BioGRID) [PMID 33022573]; RPS11 (BioGRID) [PMID 33022573]; RPS12 (BioGRID) [PMID 33022573]; RPS13 (BioGRID) [PMID 33022573]; RPS14 (BioGRID) [PMID 33022573]; RPS16 (BioGRID) [PMID 33022573, 37689310]; RPS19 (BioGRID) [PMID 33022573]; RPS2 (BioGRID) [PMID 33022573]; RPS23 (BioGRID) [PMID 33022573]; RPS27A (IntAct/BioGRID) [PMID 31485071, 33022573]; RPS3 (BioGRID) [PMID 33022573, 37689310]; RPS4X (BioGRID) [PMID 33022573].
WDR5 interacts with RPS5 (BioGRID) [PMID 33022573]; RPS7 (BioGRID) [PMID 33022573]; RPS8 (BioGRID) [PMID 33022573]; RPSA (IntAct/BioGRID) [PMID 28877994, 33022573]; RRBP1 (IntAct/BioGRID) [PMID 28877994, 33022573]; RRP9 (BioGRID) [PMID 33022573]; RSL1D1 (BioGRID) [PMID 33022573]; RSPRY1 (IntAct) [PMID 28877994]; RTCB (BioGRID) [PMID 33022573]; RTRAF (BioGRID) [PMID 33022573]; RUSC1-AS1 (BioGRID) [PMID 25416956]; RUVBL1 (IntAct/BioGRID) [PMID 15960975, 33022573, 35831314]; RUVBL2 (IntAct/BioGRID) [PMID 15960975, 33022573, 35831314]; RYBP (IntAct/DIP/BioGRID) [PMID 22325352, 25519132, 26186194, 27705803, 28514442, 33961781 and 1 more]; S100A2 (BioGRID) [PMID 35831314]; SAC3D1 (BioGRID) [PMID 26344197]; SAFB (IntAct) [PMID 28877994]; SAMD5 (BioGRID) [PMID 33022573]; SAP18 (BioGRID) [PMID 33022573, 35831314]; SAP30 (BioGRID) [PMID 35831314]; SARS1 (BioGRID) [PMID 33022573]; SART1 (BioGRID) [PMID 33022573]; SART3 (BioGRID) [PMID 33022573]; SATB2 (DIP) [PMID 23995757]; SBF1 (BioGRID) [PMID 33472061].
WDR5 interacts with SCAMP3 (BioGRID) [PMID 33022573]; SDAD1 (BioGRID) [PMID 33022573]; SDC4 (IntAct) [PMID 28877994]; SDHA (BioGRID) [PMID 33022573]; SEC13 (IntAct/BioGRID) [PMID 28877994, 33022573]; SEC22B (BioGRID) [PMID 33022573]; SEC23A (IntAct) [PMID 28877994]; SEC23B (IntAct) [PMID 28877994]; SEC24C (IntAct) [PMID 28877994]; SEC31A (BioGRID) [PMID 33022573]; SEH1L (IntAct/BioGRID) [PMID 28877994, 37689310]; SEMA7A (IntAct) [PMID 28877994]; SENP1 (BioGRID) [PMID 37689310]; SENP2 (BioGRID) [PMID 37689310]; SENP3 (IntAct/BioGRID) [PMID 15960975, 24930734]; SEPHS1 (IntAct) [PMID 28877994]; SEPTIN2 (IntAct/BioGRID) [PMID 28877994, 33022573]; SEPTIN7 (IntAct) [PMID 28877994]; SEPTIN9 (BioGRID) [PMID 33022573]; SERBP1 (BioGRID) [PMID 26344197, 33022573]; SERPINE1 (BioGRID) [PMID 33022573]; SERPINF1 (BioGRID) [PMID 33022573]; SERPINH1 (IntAct) [PMID 28877994]; SESN2 (IntAct/BioGRID) [PMID 26186194, 27705803, 28514442, 33961781]; SET (IntAct) [PMID 28877994].
WDR5 interacts with SETD1A (IntAct/BioGRID) [PMID 15960975, 16253997, 17355966, 20305087, 22266653, 22665483 and 14 more]; SETD1B (IntAct/BioGRID) [PMID 17355966, 22266653, 22665483, 24981860, 26186194, 26496610 and 5 more]; SF1 (IntAct) [PMID 28877994]; SF3B1 (BioGRID) [PMID 33022573]; SF3B2 (BioGRID) [PMID 33022573]; SF3B6 (BioGRID) [PMID 33022573]; SFPQ (IntAct/BioGRID) [PMID 28877994, 33022573]; SFXN1 (BioGRID) [PMID 33022573]; SGF29 (IntAct/BioGRID) [PMID 18838386, 20850016, 24981860, 26186194, 27705803, 28514442 and 3 more]; SGO1 (IntAct/BioGRID) [PMID 26496610]; SGTA (IntAct) [PMID 28877994]; SH3GL1 (IntAct) [PMID 28877994]; SH3KBP1 (IntAct) [PMID 28877994]; SHKBP1 (IntAct) [PMID 28877994]; SIN3A (BioGRID) [PMID 35831314]; SIPA1L3 (IntAct) [PMID 28877994]; SKIC8 (BioGRID) [PMID 17041588]; SLBP (IntAct) [PMID 28877994]; SLC25A11 (BioGRID) [PMID 33022573]; SLC25A13 (BioGRID) [PMID 33022573]; SLC25A20 (BioGRID) [PMID 33022573]; SLC25A3 (BioGRID) [PMID 33022573]; SLC25A4 (BioGRID) [PMID 33022573]; SLC25A5 (BioGRID) [PMID 33022573]; SLC27A2 (BioGRID) [PMID 33022573].
WDR5 interacts with SLC30A1 (BioGRID) [PMID 33022573]; SLC35E1 (BioGRID) [PMID 33022573]; SLC3A2 (BioGRID) [PMID 33022573]; SLC7A6OS (BioGRID) [PMID 28561026]; SLIRP (BioGRID) [PMID 33022573]; SLX4 (BioGRID) [PMID 37071664]; SMARCA1 (DIP) [PMID 23995757]; SMARCA2 (BioGRID) [PMID 35831314]; SMARCA5 (DIP/BioGRID) [PMID 23995757, 35831314]; SMARCB1 (BioGRID) [PMID 35831314]; SMARCC1 (BioGRID) [PMID 35831314]; SMARCC2 (BioGRID) [PMID 35831314]; SMCHD1 (BioGRID) [PMID 33022573]; SMN1 (IntAct) [PMID 28877994]; SMN2 (IntAct) [PMID 28877994]; SMTN (IntAct) [PMID 28877994]; SNRNP200 (BioGRID) [PMID 33022573]; SNRNP40 (IntAct/BioGRID) [PMID 17041588, 37689310]; SNRNP70 (IntAct) [PMID 28877994]; SNRPA1 (BioGRID) [PMID 33022573]; SNRPB (BioGRID) [PMID 33022573]; SNRPC (BioGRID) [PMID 33022573]; SNRPD1 (BioGRID) [PMID 33022573]; SNRPD2 (BioGRID) [PMID 33022573]; SNRPD3 (BioGRID) [PMID 33022573].
WDR5 interacts with SNRPE (BioGRID) [PMID 33022573]; SNRPF (BioGRID) [PMID 33022573]; SNRPGP15 (BioGRID) [PMID 33022573]; SNU13 (BioGRID) [PMID 33022573]; SNW1 (IntAct/BioGRID) [PMID 20467437, 28877994]; SNX9 (IntAct) [PMID 28877994]; SORBS1 (IntAct) [PMID 28877994]; SORBS2 (IntAct) [PMID 28877994]; SOX2 (IntAct/BioGRID) [PMID 29383478, 30089852, 35140242]; SP1 (BioGRID) [PMID 35831314]; SPAG9 (BioGRID) [PMID 35831314]; SPATS2L (BioGRID) [PMID 33022573]; SPECC1 (IntAct/BioGRID) [PMID 27705803, 33472061]; SPINT1 (IntAct) [PMID 28877994]; SPTAN1 (IntAct/BioGRID) [PMID 28877994, 33022573]; SPTBN1 (IntAct/BioGRID) [PMID 28877994, 33022573]; SQLE (BioGRID) [PMID 33022573]; SQSTM1 (IntAct) [PMID 28877994]; SRC (IntAct) [PMID 28877994]; SRP68 (BioGRID) [PMID 33022573]; SRP72 (BioGRID) [PMID 33022573]; SRPK2 (IntAct/BioGRID) [PMID 23602568]; SRPRA (BioGRID) [PMID 33022573]; SRPRB (BioGRID) [PMID 33022573]; SRRM2 (IntAct) [PMID 28877994].
WDR5 interacts with SRRM4 (IntAct/BioGRID) [PMID 32296183]; SRRT (IntAct/BioGRID) [PMID 28877994, 33022573]; SRSF1 (BioGRID) [PMID 33022573]; SRSF10 (BioGRID) [PMID 33022573]; SRSF7 (BioGRID) [PMID 33022573]; SRY (BioGRID) [PMID 22523547]; SSB (BioGRID) [PMID 33022573]; SSR1 (IntAct) [PMID 28877994]; SSRP1 (BioGRID) [PMID 33022573]; SSX2IP (IntAct/BioGRID) [PMID 25416956]; STAU1 (BioGRID) [PMID 33022573]; STOM (BioGRID) [PMID 33022573]; STOML2 (IntAct/BioGRID) [PMID 28877994, 33022573]; STON2 (IntAct) [PMID 28877994]; STRAP (BioGRID) [PMID 35831314]; STT3A (BioGRID) [PMID 33022573]; STX5 (BioGRID) [PMID 33022573]; SUB1 (BioGRID) [PMID 33022573]; SUDS3 (BioGRID) [PMID 35831314]; SUPT16H (BioGRID) [PMID 33022573]; SURF4 (BioGRID) [PMID 33022573]; SYMPK (BioGRID) [PMID 35831314]; SYNCRIP (BioGRID) [PMID 33022573]; TACO1 (BioGRID) [PMID 33022573]; TADA2A (IntAct/BioGRID) [PMID 18838386, 20508642, 26186194, 27705803, 28514442, 33961781].
WDR5 interacts with TADA3 (IntAct/BioGRID) [PMID 18838386, 24981860, 26186194, 27705803, 28514442, 33961781]; TAF1 (IntAct/BioGRID) [PMID 15960975, 32076268, 33472061]; TAF10 (BioGRID) [PMID 33022573]; TAF11 (BioGRID) [PMID 32076268]; TAF15 (BioGRID) [PMID 33022573]; TAF1A (IntAct/BioGRID) [PMID 26496610]; TAF4 (IntAct/BioGRID) [PMID 15960975, 35831314]; TAF6 (IntAct/BioGRID) [PMID 15960975, 35831314]; TAF7 (IntAct/BioGRID) [PMID 15960975, 32076268, 35831314]; TAF9 (IntAct) [PMID 15960975]; TARDBP (BioGRID) [PMID 33022573]; TBL3 (BioGRID) [PMID 33022573]; TBP (BioGRID) [PMID 23508102, 32076268]; TCP1 (IntAct/BioGRID) [PMID 27705803, 33022573, 35831314, 37689310]; TERF2 (BioGRID) [PMID 20811636]; TERF2IP (IntAct/BioGRID) [PMID 21044950]; TET2 (BioGRID) [PMID 33022573]; TEX10 (IntAct) [PMID 15960975]; TFAM (BioGRID) [PMID 33022573]; TFDP1 (IntAct/BioGRID) [PMID 24981860, 27705803]; TGFB1 (BioGRID) [PMID 27684187]; THBS1 (BioGRID) [PMID 33022573]; THRAP3 (BioGRID) [PMID 33022573]; TIMM44 (BioGRID) [PMID 33022573]; TIMM50 (BioGRID) [PMID 33022573].
WDR5 interacts with TIPARP (BioGRID) [PMID 35439318]; TJP2 (BioGRID) [PMID 33022573]; TKFC (BioGRID) [PMID 33022573]; TKT (BioGRID) [PMID 33022573]; TLE3 (DIP/BioGRID) [PMID 25519132, 37689310]; TLN1 (BioGRID) [PMID 33022573]; TLX3 (IntAct/BioGRID) [PMID 35140242]; TMED7 (BioGRID) [PMID 33022573]; TMED9 (BioGRID) [PMID 33022573]; TMEM177 (BioGRID) [PMID 33022573]; TMEM205 (BioGRID) [PMID 33022573]; TMEM214 (BioGRID) [PMID 33022573]; TMEM43 (BioGRID) [PMID 33022573]; TMPO (BioGRID) [PMID 33022573]; TNRC6A (BioGRID) [PMID 28813667]; TNS1 (BioGRID) [PMID 33022573]; TOMM34 (BioGRID) [PMID 33022573]; TOMM70 (BioGRID) [PMID 33022573]; TP53 (IntAct/DIP/BioGRID) [PMID 15960975, 19433796, 23870121]; TP53BP1 (DIP) [PMID 19433796]; TPP1 (BioGRID) [PMID 33022573]; TPR (BioGRID) [PMID 33022573]; TRAF3 (IntAct/DIP/BioGRID) [PMID 20080758]; TRAF6 (IntAct/DIP/BioGRID) [PMID 20080758]; TRAP1 (BioGRID) [PMID 33022573].
WDR5 interacts with TRIM28 (BioGRID) [PMID 32068487]; TRIM67 (BioGRID) [PMID 36215168]; TRMT112 (BioGRID) [PMID 33022573]; TSG101 (BioGRID) [PMID 25666610]; TSR1 (BioGRID) [PMID 33022573]; TTK (BioGRID) [PMID 22939629]; TTLL12 (BioGRID) [PMID 33022573]; TUBA1C (BioGRID) [PMID 33022573]; TUBA4A (BioGRID) [PMID 33022573]; TUBB (BioGRID) [PMID 33022573]; TUBB3 (BioGRID) [PMID 33022573]; TUBB4A (BioGRID) [PMID 33022573]; TUBB4B (BioGRID) [PMID 33022573]; TUBB6 (BioGRID) [PMID 33022573]; TUFM (BioGRID) [PMID 33022573]; TWIST1 (BioGRID) [PMID 21884981]; TXN (BioGRID) [PMID 37689310]; TXNDC5 (BioGRID) [PMID 33022573]; U2AF1 (BioGRID) [PMID 33022573]; U2AF2 (BioGRID) [PMID 33022573, 35831314]; UBAP2 (BioGRID) [PMID 33022573]; UBAP2L (BioGRID) [PMID 33022573, 35831314]; UBC (BioGRID) [PMID 16196087, 32076268]; UBE2O (BioGRID) [PMID 33022573]; UBE3A (BioGRID) [PMID 29511261].
WDR5 interacts with UBR4 (BioGRID) [PMID 33022573]; UBR5 (BioGRID) [PMID 33472061]; UFL1 (BioGRID) [PMID 32807901, 33022573]; UGDH (BioGRID) [PMID 33022573]; UGT1A1 (BioGRID) [PMID 33022573]; UNC45A (BioGRID) [PMID 22939629]; UPF1 (BioGRID) [PMID 33022573]; UQCRC2 (BioGRID) [PMID 33022573]; USF1 (BioGRID) [PMID 17846119, 21653943]; USP1 (BioGRID) [PMID 22939629]; USP10 (BioGRID) [PMID 33022573]; USP36 (BioGRID) [PMID 33022573]; USP44 (BioGRID) [PMID 32076268, 36483601]; USP7 (BioGRID) [PMID 33022573]; UTRN (BioGRID) [PMID 33022573]; UTY (IntAct/DIP/BioGRID) [PMID 19047629, 19433796, 24981860]; VAPA (BioGRID) [PMID 33022573]; VARS1 (BioGRID) [PMID 33022573]; VAT1 (BioGRID) [PMID 33022573]; VBP1 (BioGRID) [PMID 37689310]; VCP (BioGRID) [PMID 33022573]; VDAC2 (BioGRID) [PMID 33022573]; VDAC3 (BioGRID) [PMID 33022573]; VIL1 (BioGRID) [PMID 33022573]; VPS35 (BioGRID) [PMID 22939629].
WDR5 interacts with VTA1 (BioGRID) [PMID 33022573]; WDR12 (BioGRID) [PMID 17041588]; WDR26 (BioGRID) [PMID 17041588]; WDR36 (BioGRID) [PMID 33022573]; WDR53 (BioGRID) [PMID 17041588]; WDR59 (BioGRID) [PMID 17041588]; WDR5B (BioGRID) [PMID 17041588, 33961781]; WDR75 (BioGRID) [PMID 33022573]; WDR77 (DIP) [PMID 23995757]; WDR82 (IntAct/BioGRID) [PMID 20516061, 23870121, 27705803, 35831314]; WDTC1 (BioGRID) [PMID 37689310]; WWP2 (IntAct/BioGRID) [PMID 25071155, 31048545, 32296183]; XPO1 (BioGRID) [PMID 26673895, 33022573]; XRCC5 (BioGRID) [PMID 33022573]; XRCC6 (BioGRID) [PMID 33022573]; YAF2 (IntAct/DIP/BioGRID) [PMID 22325352, 24981860, 25519132, 26186194, 27705803, 33961781]; YAP1 (BioGRID) [PMID 27684187, 30472188]; YARS1 (IntAct/BioGRID) [PMID 26496610, 33022573]; YBX1 (BioGRID) [PMID 33022573]; YEATS2 (IntAct/BioGRID) [PMID 18838386, 24981860, 26186194, 26496610, 27705803, 28514442 and 1 more]; YWHAZ (BioGRID) [PMID 33022573]; YY1 (IntAct/BioGRID) [PMID 35140242]; ZBTB2 (BioGRID) [PMID 33472061]; ZBTB48 (IntAct/BioGRID) [PMID 32296183]; ZC2HC1A (BioGRID) [PMID 33472061].
WDR5 interacts with ZC3H15 (BioGRID) [PMID 33022573]; ZC3H18 (BioGRID) [PMID 29298432]; ZCCHC3 (BioGRID) [PMID 33022573]; ZFR (BioGRID) [PMID 33022573]; ZGPAT (BioGRID) [PMID 33022573]; ZMYM2 (BioGRID) [PMID 32891193]; ZNF263 (BioGRID) [PMID 32051553]; ZNF335 (IntAct/BioGRID) [PMID 19131338]; ZNF384 (BioGRID) [PMID 33022573]; ZNF462 (DIP/BioGRID) [PMID 23995757, 33472061]; ZNF608 (IntAct/DIP/BioGRID) [PMID 24981860, 25519132]; ZNF609 (DIP) [PMID 25519132]; ZNF622 (BioGRID) [PMID 33022573]; ZNF667 (BioGRID) [PMID 33022573]; ZNFX1 (BioGRID) [PMID 33022573]; ZXDC (IntAct/BioGRID) [PMID 25416956, 26186194, 27705803, 28514442, 29892012, 32296183 and 1 more]; ZZZ3 (IntAct/BioGRID) [PMID 24981860, 26186194, 26496610, 27705803, 28514442, 33961781].
WDR5 is affected by zinc(2+) (IntAct) [PMID 14681455, 17500065, 22266653, 23508102, 25998713, 26886794 and 1 more].
WDR5 is in a complex with ASH2L (IntAct/CORUM) [PMID 12670868, 14681455, 14992727, 15199122, 15960974, 15960975 and 12 more]; BOD1 (IntAct/CORUM) [PMID 12670868, 14681455, 22266653, 23508102, 25998713, 26886794 and 1 more]; BOD1L1 (IntAct/CORUM) [PMID 12670868, 14681455, 22266653, 23508102, 25998713, 26886794 and 1 more]; C17orf49 (CORUM) [PMID 15960975]; CHD3 (CORUM) [PMID 12453419]; CHD8 (CORUM) [PMID 15960975]; CPSF2 (CORUM) [PMID 12453419]; CUL4A (CORUM) [PMID 17041588]; CXXC1 (IntAct/CORUM) [PMID 12670868, 14681455, 17355966, 22266653, 23508102, 25998713 and 2 more]; DDB1 (CORUM) [PMID 17041588]; DPY30 (IntAct/CORUM) [PMID 12670868, 14681455, 14992727, 17500065, 21106533, 22266653 and 4 more]; DR1 (IntAct/CORUM) [PMID 14681455, 18838386, 19103755, 19936620, 20562830, 22055187 and 1 more]; E2F6 (CORUM) [PMID 15960975]; EFTUD2 (CORUM) [PMID 12453419]; HCFC1 (IntAct/CORUM) [PMID 12670868, 14681455, 15199122, 15960975, 20018852, 22266653 and 7 more]; HCFC2 (IntAct/CORUM) [PMID 12670868, 14681455, 22266653, 23508102, 25998713, 26886794 and 1 more]; HDAC1 (CORUM) [PMID 12453419, 12670868]; HDAC2 (CORUM) [PMID 12453419, 12670868]; HSP90AA1 (CORUM) [PMID 12670868]; HSPA4 (CORUM) [PMID 12670868, 15960975]; HSPA5 (CORUM) [PMID 12670868]; HSPA8 (CORUM) [PMID 12670868]; INO80C (CORUM) [PMID 15960975]; KANSL1 (IntAct/CORUM) [PMID 14681455, 15960975, 20018852, 24244196, 24788516, 25971333]; KANSL2 (IntAct/CORUM) [PMID 14681455, 20018852, 24244196, 24788516, 25971333].
WDR5 is in a complex with KANSL3 (IntAct/CORUM) [PMID 14681455, 20018852, 24244196, 24788516, 25971333]; KAT14 (IntAct/CORUM) [PMID 14681455, 18838386, 19103755, 19936620, 20562830, 22055187 and 1 more]; KAT2A (IntAct/CORUM) [PMID 14681455, 18838386, 19103755, 19936620, 20562830, 22055187 and 1 more]; KAT2B (IntAct) [PMID 14681455, 18838386, 19103755, 19936620, 20562830, 22055187 and 1 more]; KAT8 (IntAct/CORUM) [PMID 14681455, 15960975, 20018852, 24244196, 24788516, 25971333]; KDM1A (CORUM) [PMID 12453419]; KDM6A (IntAct/CORUM) [PMID 14681455, 17500065, 17761849, 22266653, 23508102, 25998713 and 2 more]; KDM6B (CORUM) [PMID 17825402]; KMT2A (IntAct/CORUM) [PMID 12453419, 14681455, 15199122, 15960975, 21106533, 22665483 and 4 more]; KMT2B (IntAct/CORUM) [PMID 14681455, 14992727, 17500065, 22266653, 23508102, 25998713 and 2 more]; KMT2C (IntAct/CORUM) [PMID 14681455, 17500065, 17761849, 22266653, 23508102, 25998713 and 2 more]; KMT2D (IntAct/CORUM) [PMID 14681455, 15960974, 15960975, 17500065, 17761849, 22266653 and 4 more]; LAS1L (CORUM) [PMID 15960975]; MAP3K7 (CORUM) [PMID 18838386]; MBD3 (CORUM) [PMID 12453419]; MBIP (IntAct/CORUM) [PMID 14681455, 18838386, 19103755, 19936620, 20562830, 22055187 and 1 more]; MCRS1 (IntAct/CORUM) [PMID 14681455, 15960975, 20018852, 24244196, 24788516, 25971333]; MEN1 (IntAct/CORUM) [PMID 14681455, 14992727, 15199122, 22266653, 23508102, 25998713 and 2 more]; MGAM (CORUM) [PMID 15960975]; MTA2 (CORUM) [PMID 12453419]; N4BP2 (CORUM) [PMID 17761849]; NCOA6 (IntAct/CORUM) [PMID 14681455, 17500065, 17761849, 22266653, 23508102, 25998713 and 2 more]; OGT (IntAct/CORUM) [PMID 12670868, 14681455, 20018852, 23508102, 24244196, 24788516 and 1 more]; PAGR1 (IntAct/CORUM) [PMID 14681455, 17500065, 22266653, 23508102, 25998713, 26886794 and 1 more]; PAXIP1 (IntAct/CORUM) [PMID 14681455, 17500065, 17761849, 22266653, 23508102, 25998713 and 2 more].
WDR5 is in a complex with PELP1 (CORUM) [PMID 15960975]; PHF20 (IntAct/CORUM) [PMID 14681455, 15960975, 20018852, 24244196, 24788516, 25971333]; POLE3 (CORUM) [PMID 18838386]; POLE4 (CORUM) [PMID 18838386]; POLR2B (CORUM) [PMID 14992727]; PPP6R3 (CORUM) [PMID 17761849]; PROSER1 (CORUM) [PMID 17761849]; PRPF31 (CORUM) [PMID 15960975]; PSIP1 (CORUM) [PMID 23508102]; RAN (CORUM) [PMID 12453419]; RBBP4 (CORUM) [PMID 12453419, 12670868]; RBBP5 (IntAct/CORUM) [PMID 12453419, 12670868, 14681455, 14992727, 15199122, 15960974 and 13 more]; RBBP7 (CORUM) [PMID 12453419, 12670868]; RNF2 (CORUM) [PMID 15960975]; RUVBL1 (CORUM) [PMID 15960975]; SAP18 (CORUM) [PMID 12453419]; SAP30 (CORUM) [PMID 12453419, 12670868]; SENP3 (CORUM) [PMID 15960975]; SERPIND1 (CORUM) [PMID 15199122]; SETD1A (IntAct/CORUM) [PMID 12670868, 14681455, 15960975, 17355966, 22266653, 23508102 and 3 more]; SETD1B (IntAct/CORUM) [PMID 12670868, 14681455, 17355966, 22266653, 23508102, 25998713 and 2 more]; SGF29 (IntAct/CORUM) [PMID 14681455, 18838386, 19103755, 19936620, 20562830, 22055187 and 1 more]; SIN3A (CORUM) [PMID 12453419, 12670868]; SIN3B (CORUM) [PMID 12670868]; SMARCA2 (CORUM) [PMID 12453419].
WDR5 is in a complex with SMARCA5 (CORUM) [PMID 12453419]; SMARCB1 (CORUM) [PMID 12453419]; SMARCC1 (CORUM) [PMID 12453419]; SMARCC2 (CORUM) [PMID 12453419]; SP1 (CORUM) [PMID 12670868]; SUDS3 (CORUM) [PMID 12670868]; SYMPK (CORUM) [PMID 12453419]; TADA2A (IntAct/CORUM) [PMID 14681455, 18838386, 19103755, 19936620, 20562830, 22055187 and 1 more]; TADA3 (IntAct/CORUM) [PMID 14681455, 18838386, 19103755, 19936620, 20562830, 22055187 and 1 more]; TAF1 (CORUM) [PMID 12453419, 15960975]; TAF12 (CORUM) [PMID 12453419]; TAF4 (CORUM) [PMID 15960975]; TAF6 (CORUM) [PMID 12453419, 15960975]; TAF7 (CORUM) [PMID 15960975]; TAF9 (CORUM) [PMID 12453419, 15960975]; TBP (CORUM) [PMID 12453419]; TEX10 (CORUM) [PMID 15960975]; UBAP2L (CORUM) [PMID 18838386]; WDR82 (IntAct/CORUM) [PMID 12670868, 14681455, 17355966, 22266653, 23508102, 25998713 and 2 more]; YEATS2 (IntAct/CORUM) [PMID 14681455, 18838386, 19103755, 19936620, 20562830, 22055187 and 1 more]; ZNF281 (CORUM) [PMID 17761849]; ZNF335 (CORUM) [PMID 19131338]; ZZZ3 (IntAct/CORUM) [PMID 14681455, 18838386, 19103755, 19936620, 20562830, 22055187 and 1 more].